enzyme-substrate adaptor activity
Candida albicans SC5314, Gene Ontology annotations

An adaptor that brings together an enzyme and its substrate. Adaptors recruit the substrate to its enzyme, thus contributing to substrate selection and specificity.

Identifier: GO:0140767
Parent terms: is a protein-macromolecule adaptor activity
Child terms with annotated genes: ubiquitin-like ligase-substrate adaptor activity (6)
Aspect: molecular function
Evidence codes: IBA biological aspect of ancestor

Genes annotated directly (3):
- CAALFM_C405340WA (anaphase promoting complex subunit): enables, IBA
- CDC23 (anaphase promoting complex subunit): enables, IBA
- CDC27 (anaphase promoting complex subunit): enables, IBA

Further genes annotated to more specific terms (6):
- AMN1 (Amn1p)
- CAALFM_C401470WA (SCF ubiquitin ligase complex subunit)
- CAALFM_C402920WA (uncharacterized protein)
- GRR1 (SCF ubiquitin ligase complex subunit)
- RAD7 (UV-damaged DNA-binding protein)
- TUP1 (chromatin-silencing transcriptional regulator)
